microRNA set: positive regulation of protein localization to nucleus (GO:1900182)
Species: Rattus norvegicus
Database: miEAA, GO Annotations indirect mature

microRNAs (9):
rno-miR-133a-5p, rno-miR-200a-3p, rno-miR-290, rno-miR-29a-3p, rno-miR-29b-3p, rno-miR-29c-3p, rno-miR-499-5p, rno-miR-7a-5p, rno-miR-7b
